Disease: SOST-related sclerosing bone dysplasia
Species: Homo sapiens
Database: Alliance of Genome Resources disease annotations
Description: A hyperostosis that has material basis in a mutation in the SOST gene which results in overgrowth of endosteal bone producing dense and wide bones throughout the body especially located in skull.
Identifier: DOID:0080036
Synonyms: endosteal hyperostosis, autosomal recessive; hyperostosis corticalis generalisata; hyperphosphatasemia tarda; van Buchem disease; VBCH
Parent terms: is a autosomal recessive disease; is a hyperostosis
Child terms with annotated genes: sclerosteosis 1 (1)
Evidence codes: IEA electronic annotation

Associated genes (1):
- SOST (sclerostin): implicated via orthology, IEA based on Sost (Mmu)
